Organism: Homo sapiens
Source: RegNetwork

Targets (7):
- MYH6 (myosin heavy chain 6)
- NKX2-5 (NK2 homeobox 5)
- GJA5 (gap junction protein alpha 5)
- NPPA (natriuretic peptide A)
- CDKN2A (cyclin dependent kinase inhibitor 2A)
- ITGA9 (integrin subunit alpha 9)
- GATA4 (GATA binding protein 4)

Regulator: TBX5 (T-box transcription factor 5)
